# regulation of protein kinase C signaling

Organism: Mus musculus
Source: Gene Ontology annotations
Aspect: biological process
Evidence codes: IEA electronic annotation

Any process that modulates the frequency, rate, or extent of a series of reactions, mediated by the intracellular serine/threonine kinase protein kinase C, which occurs as a result of a single trigger reaction or compound.

Genes annotated directly (1):
- Akap12 (A kinase anchor protein 12): involved in, IEA

Further genes annotated to more specific terms (4):
Cd40, Dgkq, Hspb1, Egfr

Identifier: GO:0090036
Parent terms: is a regulation of intracellular signal transduction
Regulates: regulates protein kinase C signaling
Child terms with annotated genes: positive regulation of protein kinase C signaling (3); negative regulation of protein kinase C signaling (1)
